Organism: Homo sapiens
Source: ChEA3, ARCHS4 co-expression library
Content: the 300 genes whose expression follows the factor's most closely across public RNA-seq samples

Co-expressed genes (300):
TRIM71, VRTN, DNMT3B, ZSCAN10, PODXL, SEPHS1, PHC1, CECR2, CLDN6, SALL2, FZD7, LRRK1, POU5F1, IGF2BP1, ZFP42, C13orf42, IGF2BP3, GPC4, L1TD1, SEMA6A, SLC7A3, RCC2, CYP2S1, USP44, SLC16A1,
JARID2, HHLA1, APELA, EPHA1, PRDM14, ABHD12B, TEAD2, CRIPTO, TENT5B, RBPMS2, SALL4, SINHCAF, RCOR2, LRRN1, DPPA4, HES3, CNMD, CD24, GPR176, TERF1, ARID3B, PHC1P1, SMARCC1, IPO5, LIN28B,
AASS, FGFR1, VASH2, NASP, NLN, LOC102724560, NLGN4X, PSIP1, HMGA1, FBN3, ZIC3, POLR3G, USP9X, FRAS1, NPM1, HNRNPA1, G3BP1, PAICS, UGP2, SERBP1, TCF7L1, ZIC5, ANOS1, SFRP1, RRAS2,
CBX2, JADE1, ACVR2B, NANOG, GJA1, HMGB3, MSH2, MSH6, MDN1, CDC25A, PAWR, NUCLEOLIN, KDM1A, XRCC5, ADGRL2, NR6A1, COL26A1, LAPTM4B, AKIRIN1, ROR1, MYH10, ADAMTS19, PARP1, PCDH1, HNRNPM,
WDHD1, WWC2, G3BP2, CGNL1, TRIM28, HSP90AB1, KLHDC7A, LMNB1, SNRPN, MFGE8, NAP1L1, QSER1, PFAS, MTA3, CHAF1A, NKX1-2, LARGE2, FOXD3, TMEFF1, GULP1, HNRNPAB, RPL39L, HSPD1, ZNF589, BEND3,
ILF3, KNOP1, F11R, SALL1, BUB1B, NACC1, GINS1, GLDC, PHGDH, XPO1, HNRNPA2B1, N4BP3, SET, LARP7, CACHD1, GJC1, SOX2, KIF26A, SMO, USO1, AIF1L, ZNF532, HNRNPD, NUCKS1, SFRP2,
MAD2L2, HSD17B4, ZIC2, NT5DC2, NSD1, UNG, HELLS, CBS, ESRP1, PRMT1, ANKRD18CP, SUPT16H, SSB, NUP205, MCM3, DESI2, ARMCX2, SRSF1, KPNB1, SOX13, PPM1B, HNRNPC, LARS1, HTR7, CCNG1,
UBE2K, HIP1, BUB1, HNRNPU, USP28, LMNB2, EIF4B, JPT2, LDHB, DBN1, SYT6, PRTG, DPYSL3, CLN8, KLHL23, SLC2A3, NFE2L3, PPP1CC, KDM2B, PRKCI, BEND4, PKDCC, GLI2, STK26, PSAT1,
TUNAR, TCF3, PLA2G3, RBM12, BCAT1, LGR4, TRIM24, DAZAP1, CARM1, SFPQ, TET1, TUBB, DSG2, ZNF219, VCL, GABRB3, PABPC1, NONO, SPRY4, NIPSNAP1, DLGAP5, CDCA7L, LIG3, DSCC1, CBX1,
TKT, AHCY, AP1S2, MCM4, PGAM1, SAE1, SLC25A13, LARP1, GRID2, DGKK, RND2, ZNF281, ADH5, RIMS4, VANGL2, EIF3A, NUDT21, ZNF732, EPHB4, CEBPZ, FBXL19, MBTD1, KDM5B, MLEC, CHML,
ZBTB39, CAD, IPO7, PPAT, ARHGEF19, IGF2BP2, CCNB1IP1, KHDRBS1, PRKDC, PRPS1, CTBP2, TCOF1, MCM5, CIB2, ZNF649, CSE1L, IL17RD, HNRNPA3P6, ANKS6, CDC6, CHEK1, ANAPC1, BMPR1A, PTPN13, LSM14A,
SMPDL3B, PTPRG, DNA2, CTPS2, EHMT2, NCAPG2, PELP1, CARHSP1, PLCB3, TARS1, SSRP1, PLEKHA8, NDC1, SNRPF, UBFD1, EIF4EBP2, GYG2, GCNT2, SMARCD1, LLGL1, FOXH1, YES1, CENPH, HNRNPA3, ICMT

Transcription factor: LIN28A (lin-28 RNA binding posttranscriptional regulator A)
